Organism: Homo sapiens
Source: miEAA, GO Annotations indirect mature

microRNAs (76):
- hsa-let-7d-5p
- hsa-miR-1193
- hsa-miR-1199-5p
- hsa-miR-1207-5p
- hsa-miR-1224-3p
- hsa-miR-1225-3p
- hsa-miR-1233-3p
- hsa-miR-1233-5p
- hsa-miR-1260a
- hsa-miR-1260b
- hsa-miR-1273h-5p
- hsa-miR-1290
- hsa-miR-149-3p
- hsa-miR-155-5p
- hsa-miR-18a-5p
- hsa-miR-18b-5p
- hsa-miR-1915-5p
- hsa-miR-20a-5p
- hsa-miR-221-3p
- hsa-miR-224-5p
- hsa-miR-2392
- hsa-miR-30b-3p
- hsa-miR-3124-3p
- hsa-miR-3161
- hsa-miR-3165
- hsa-miR-3167
- hsa-miR-331-3p
- hsa-miR-3605-5p
- hsa-miR-3658
- hsa-miR-3665
- hsa-miR-3689a-3p
- hsa-miR-3689b-3p
- hsa-miR-3689c
- hsa-miR-4273
- hsa-miR-4303
- hsa-miR-4433a-5p
- hsa-miR-4523
- hsa-miR-4663
- hsa-miR-4728-5p
- hsa-miR-4735-3p
- hsa-miR-4736
- hsa-miR-4763-3p
- hsa-miR-502-5p
- hsa-miR-503-5p
- hsa-miR-5186
- hsa-miR-5197-3p
- hsa-miR-5197-5p
- hsa-miR-548ac
- hsa-miR-548at-3p
- hsa-miR-548ay-3p
- hsa-miR-548bb-3p
- hsa-miR-548d-3p
- hsa-miR-548h-3p
- hsa-miR-548z
- hsa-miR-580-3p
- hsa-miR-580-5p
- hsa-miR-599
- hsa-miR-628-5p
- hsa-miR-668-3p
- hsa-miR-670-3p
- hsa-miR-6751-3p
- hsa-miR-6778-5p
- hsa-miR-6779-5p
- hsa-miR-6780a-5p
- hsa-miR-6785-5p
- hsa-miR-6799-5p
- hsa-miR-6841-3p
- hsa-miR-6883-5p
- hsa-miR-6894-5p
- hsa-miR-7106-5p
- hsa-miR-7150
- hsa-miR-7160-5p
- hsa-miR-8056
- hsa-miR-8077
- hsa-miR-876-5p
- hsa-miR-93-3p

microRNA set: tRNA import into mitochondrion (GO:0016031)
